Organism: Arabidopsis thaliana
Source: Gene Ontology annotations
Aspect: molecular function
Evidence codes: IBA biological aspect of ancestor; IDA direct assay; IEA electronic annotation

Genes annotated directly (5):
- CYP707A4 (cytochrome P450, family 707, subfamily A, polypeptide 4): enables, IDA PMID:15064374; IEA; IBA
- CYP707A3 (cytochrome P450, family 707, subfamily A, polypeptide 3): enables, IDA PMID:15064374; IEA; IBA
- CYP707A2 (cytochrome P450, family 707, subfamily A, polypeptide 2): enables, IDA PMID:15044947
- CYP707A1 (cytochrome P450, family 707, subfamily A, polypeptide 1): enables, IDA PMID:15064374; IEA; IBA
- AT2G36690 (2-oxoglutarate (2OG) and Fe(II)-dependent oxygenase superfamily protein): enables, IDA PMID:37990018

Shown not to apply (1):
- CYP707A2 : enables, IDA PMID:15064374

GO term: (+)-abscisic acid 8'-hydroxylase activity
Catalysis of the reaction: (+)-abscisate + H+ + NADPH + O2 = (+)-8'-hydroxyabscisate + H2O + NADP+.
Identifier: GO:0010295
Synonyms: abscisic acid 8'-hydroxylase activity
Parent terms: is a oxidoreductase activity, acting on paired donors, with incorporation or reduction of molecular oxygen, reduced flavin or flavoprotein as one donor, and incorporation of one atom of oxygen
